Phenotype: telomerase activity
Species: Danio rerio
Database: ZFIN single-gene phenotypes, by affected structure or process
Description: Catalysis of the reaction: a 2'-deoxyribonucleoside 5'-triphosphate + DNA(n) = diphosphate + DNA(n+1) using an internal RNA template that encodes the telomeric repeat sequence.
Identifier: GO:0003720
Synonyms: telomerase RNA reverse transcriptase activity; telomerase, catalyst
Parent terms: is a RNA-directed DNA polymerase activity
Aspect: molecular function

Genes whose perturbation gives this phenotype (3):
- linc-tr: (decreased process quality) WT + MO1-linc-tr ZDB-PUB-140410-20; (decreased process quality) WT + MO2-linc-tr ZDB-PUB-140410-20; (decreased process quality) WT + MO3-linc-tr ZDB-PUB-140410-20
- pycr1a (pyrroline-5-carboxylate reductase 1a): (decreased efficacy) pycr1a<cy51/cy51> (AB) ZDB-PUB-190517-1
- tert (telomerase reverse transcriptase): (process quality) WT + MO1-tert ZDB-PUB-081022-9; (decreased occurrence) tert<hu3430/hu3430> ZDB-PUB-130709-19; (process quality) la781Tg + MO1-tert ZDB-PUB-081022-9
